Organism: Homo sapiens
Source: Probes & Drugs

Targets (4):
- FGFR3 (fibroblast growth factor receptor 3): covalent; biochemical pActivity 8.15
- FGFR1 (fibroblast growth factor receptor 1): covalent; biochemical pActivity 8.92
- FGFR2 (fibroblast growth factor receptor 2): covalent; biochemical pActivity 8.75
- FGFR4 (fibroblast growth factor receptor 4): covalent; biochemical pActivity 7.35

Compound: PD137333
